elongated manchette
Mus musculus, Mouse Genome Informatics, Mammalian Phenotype annotations of single-gene genotypes

increased distance between the perinuclear ring of the manchette and the posterior portion of the spermatid nucleus

Identifier: MP:0031386
Synonyms: increased manchette length; long manchette; manchette elongation
Parent terms: is a abnormal manchette morphology

Genes whose perturbation gives this phenotype (17):
- Agfg1 (ArfGAP with FG repeats 1): Agfg1<tm1Jvd>/Agfg1<tm1Jvd> PMID:14724135
- Ccdc146 (coiled-coil domain containing 146): Ccdc146<em1Cya>/Ccdc146<em1Cya> PMID:38038747
- Ccdc181 (coiled-coil domain containing 181): Ccdc181<em1Qsh>/Ccdc181<em1Qsh> PMID:39245650
- Ccdc38 (coiled-coil domain containing 38): Ccdc38<em1Cya>/Ccdc38<em1Cya> PMID:35587122
- Cep78 (centrosomal protein 78): Cep78<em1Xjg>/Cep78<em1Xjg> PMID:36756949
- Cfap119 (cilia and flagella associated protein 119): Cfap119<em1Gaof>/Cfap119<em1Gaof> PMID:37601242
- Cfap53 (cilia and flagella associated protein 53): Cfap53<em1Cya>/Cfap53<em1Cya> PMID:34124066
- Cfap65 (cilia and flagella associated protein 65): Cfap65<em1Yqt>/Cfap65<em1Yqt> PMID:34231842
- Dcaf17 (DDB1 and CUL4 associated factor 17): Dcaf17<tm1.1Assi>/Dcaf17<tm1.1Assi> PMID:29907856
- Dpy19l2 (dpy-19 like 2): Dpy19l2<tm1Lex>/Dpy19l2<tm1Lex> PMID:22764053
- Iqcn (IQ motif containing N): Iqcn<em1Cya>/Iqcn<em1Cya> PMID:36321563
- Katnal2 (katanin p60 subunit A-like 2): Katnal2<m1Anu>/Katnal2<m1Anu> PMID:29136647
- Katnb1 (katanin p80 (WD40-containing) subunit B 1): Katnb1<taily>/Katnb1<taily> PMID:22654669
- Lrrc46 (leucine rich repeat containing 46): Lrrc46<em1Cya>/Lrrc46<em1Cya> PMID:35955660
- Spag17 (sperm associated antigen 17): Spag17<tm1b(KOMP)Wtsi>/Spag17<tm1b(KOMP)Wtsi> PMID:29690537
- Spast (spastin): Spast<tm1a(KOMP)Wtsi>/Spast<tm1a(KOMP)Wtsi> PMID:36971361
- Styxl1 (serine/threonine/tyrosine interacting-like 1): Styxl1<em1Xjg>/Styxl1<em1Xjg> PMID:38168070
